Organism: Canis lupus familiaris
Source: Gene Ontology annotations
Aspect: biological process
Evidence codes: IEA electronic annotation; ISS sequence or structural similarity

Genes annotated directly (3):
- NFATC4 (nuclear factor of activated T cells 4): involved in, IEA
- NTRK2 (neurotrophic receptor tyrosine kinase 2): involved in, IEA
- RAPGEF2 (Rap guanine nucleotide exchange factor 2): involved in, ISS

GO term: brain-derived neurotrophic factor receptor signaling pathway
The series of molecular signals generated as a consequence of a brain-derived neurotrophic factor receptor binding to one of its physiological ligands.
Identifier: GO:0031547
Synonyms: BDNF receptor signaling pathway; BDNF signalling pathway; brain-derived neurotrophic factor receptor signalling pathway
Parent terms: is a cell surface receptor protein tyrosine kinase signaling pathway
